OMIM Gene-Disease Associations
Organism: Homo sapiens
Source: Harmonizome
Disease- or phenotype-causing gene mutations for heritable human diseases or phenotypes curated from biomedical publications

STQTL5 ({stature qtl 5})
DFNB51 (deafness, autosomal recessive 51)
CRB1 (retinitis pigmentosa-12, autosomal recessive)
GMPPA (alacrima, achalasia, and mental retardation syndrome)
NEXMIF (mental retardation, x-linked 98)
TTC21B (short-rib thoracic dysplasia 4 with or without polydactyly)
TLR3 ({hiv1 infection, resistance to})
PLA2G7 (platelet-activating factor acetylhydrolase deficiency)
ALS2 (spastic paralysis, infantile onset ascending)
IL17RA (candidiasis, familial, 5, autosomal recessive)
FTL (hyperferritinemia-cataract syndrome)
SLC25A19 (thiamine metabolism dysfunction syndrome 4 (progressive polyneuropathy type))
ARNT (leukemia, acute myeloblastic)
IDDM6 ({diabetes mellitus, insulin-dependent, 6})
SLC2A1 (glut1 deficiency syndrome 1)
DYNC2I1 (short-rib thoracic dysplasia 8 with or without polydactyly)
IQSEC2 (mental retardation, x-linked 1)
RUNX2 (cleidocranial dysplasia; An osteochondrodysplasia that has_material_basis_in mutations in the RUNX2 gene which results_in undeveloped or absent located_in clavicle along with delayed closing of fontanels in the located_in skull. (Human Disease Ontology, DOID_13994))
MGR4 ({migraine without aura, susceptibility to, 4})
MAF (cataract, pulverulent or cerulean, with or without microcornea)
SERPIND1 (thrombophilia due to heparin cofactor ii deficiency)
PFBI ({malaria, intensity of infection})
SLC39A5 (myopia 24, autosomal dominant)
LYL1 (leukemia, t-cell acute lymphoblastoid)
BRCA3 (?breast cancer, type 3)
SCN4B (atrial fibrillation, familial, 17)
DFNA30 (deafness, autosomal dominant 30)
PON1 ({organophosphate poisoning, sensitivity to})
IRAK3 ({asthma susceptibility 5})
PRSS1 (trypsinogen deficiency)
